Organism: Caenorhabditis elegans
Source: Gene Ontology annotations
Aspect: cellular component
Evidence codes: EXP inferred from experiment; IEA electronic annotation; ISS sequence or structural similarity

Genes annotated directly (18):
- toca-1 (Transducer of Cdc42-dependent actin assembly protein 1 homolog): located in, EXP PMID:19798448; EXP PMID:23150597; IEA
- toca-2 (Transducer of Cdc42-dependent actin assembly protein 2 homolog): located in, EXP PMID:19798448; IEA
- tth-1 (Thymosin beta): located in, EXP PMID:15269284; IEA
- unc-95 (LIM domain-containing protein unc-95): located in, EXP PMID:15210732; EXP PMID:20385102; IEA
- mig-5 (Segment polarity protein dishevelled homolog mig-5): located in, EXP PMID:25344071; IEA
- cdh-3 (Cadherin-3): located in, ISS; IEA
- frk-1 (Fer-related kinase 1): located in, EXP PMID:15958510; IEA
- pac-1 (GTPase-activating protein pac-1;PH domain-containing protein;Rho-GAP domain-containing protein): located in, EXP PMID:18583611; EXP PMID:25938815; IEA
- lect-2 (Leukocyte cell-derived chemotaxin-2 homolog): located in, EXP PMID:27451901; IEA
- hmr-1 (Cadherin-related hmr-1): located in, EXP PMID:20689042; IEA
- mapk-15 (Mitogen-activated protein kinase 15): located in, EXP PMID:29021280; IEA
- bbln-1 (Bublin coiled-coil protein): located in, EXP PMID:33857431; IEA
- bar-1 (Beta-catenin/armadillo-related protein 1): located in, EXP PMID:15820693; EXP PMID:9716532; IEA
- dec-7 (Defecation cycle abnormal dec-7): located in, EXP PMID:37067458; IEA
- deb-1 (Vinculin): located in, EXP PMID:20385102; IEA
- emb-27 (Cell division cycle protein 16 homolog): located in, EXP PMID:24321454; IEA
- rnf-5 (E3 ubiquitin ligase rnf-5;RING finger protein 5;RING-type E3 ubiquitin transferase): located in, EXP PMID:15210732; IEA
- sdn-1 (Syndecan;putative syndecan): located in, EXP PMID:25344071; IEA

Genes annotated directly: located in, IEA (5):
tln-1 unc-97 vab-9 pxl-1 pat-4

Further genes annotated to more specific terms (111):
- afd-1 (Afadin;FHA domain-containing protein;PDZ domain-containing protein)
- aff-1 (Cell fusion protein aff-1)
- ajm-1
- alp-1 (LIM zinc-binding domain-containing protein;PDZ and LIM domain protein Zasp)
- ape-1 (Apoptotic enhancer 1 protein)
- apr-1 (Adenomatous polyposis coli protein;Adenomatous polyposis coli protein-related protein 1)
- C26D10.7 (Protein kinase domain-containing protein)
- C34F11.5 (Tyrosine-protein kinase)
- cdh-1 (Cadherin domain-containing protein)
- cdh-12 (Cadherin domain-containing protein)
- cdh-4 (Cadherin-4)
- cdh-5 (Cadherin domain-containing protein)
- cdh-7 (Cadherin domain-containing protein)
- cdh-8 (Cadherin domain-containing protein)
- che-7 (Innexin)
- clc-1 (Claudin)
- csk-1 (Serine-threonine/tyrosine-protein kinase catalytic domain-containing protein;Tyrosine-protein kinase csk-1)
- dlg-1 (Disks large homolog 1)
- eat-5 (Innexin eat-5)
- eff-1 (Protein kinase domain-containing protein)
- egl-8 (1-phosphatidylinositol 4,5-bisphosphate phosphodiesterase;1-phosphatidylinositol 4,5-bisphosphate phosphodiesterase beta egl-8;Phosphoinositide phospholipase C)
- erm-1 (Moesin/ezrin/radixin homolog 1)
- exc-4 (Chloride intracellular channel exc-4)
- F42H10.3 (LIM and SH3 domain protein F42H10.3)
- F59C12.3 (Angiomotin_C domain-containing protein)
- fmi-1 (Cadherin EGF LAG seven-pass G-type receptor fmi-1)
- frm-1 (Moesin/ezrin/radixin homolog 1)
- frm-2 (Moesin/ezrin/radixin homolog 1)
- frm-3 (FYVE, RhoGEF and PH domain-containing protein 6;Moesin/ezrin/radixin homolog 1)
- frm-7 (FERM domain-containing protein)
- gip-2 (Gamma-tubulin interacting protein 2)
- git-1 (Arf-GAP domain-containing protein)
- hmp-1 (Alpha-catenin-like protein hmp-1;Vinculin)
- hmp-2 (Armadillo/beta-catenin-like repeat protein;Beta-catenin-like protein hmp-2)
- ifc-2 (IF rod domain-containing protein;Intermediate Filament, C;Intermediate filament protein ifc-2)
- igcm-1 (B-cell receptor CD22-like)
- igcm-2 (B-cell receptor CD22-like)
- igcm-3 (Ig-like domain-containing protein)
- inx-10 (Innexin;Innexin-10)
- inx-11 (Innexin;Innexin-11)
- inx-12 (Innexin-12)
- inx-13 (Innexin)
- inx-14 (Innexin-14)
- inx-15 (Innexin)
- inx-16 (Innexin-16)
- inx-17 (Innexin-17)
- inx-18 (Innexin)
- inx-19 (Innexin-19)
- inx-2 (Innexin-2)
- inx-20 (Innexin)
- inx-21 (Innexin)
- inx-22 (Innexin)
- inx-3 (Innexin-3)
- inx-5 (Innexin-5)
- inx-6 (Innexin-6)
- inx-7 (Innexin;Innexin-7)
- inx-8 (Innexin-8)
- inx-9 (Innexin)
- itx-1 (InTestinal NeureXin-like)
- jac-1 (Fibronectin type-III domain-containing protein;Juxtamembrane domain-associated catenin)
- kin-20 (Casein kinase I isoform delta)
- kin-32 (Inactive tyrosine-protein kinase kin-32)
- let-23 (Receptor tyrosine-protein kinase let-23;receptor protein-tyrosine kinase)
- let-502 (Rho-associated protein kinase let-502)
- lin-2 (Protein lin-2)
- lin-7 (Protein lin-7 homolog)
- lon-1 (Protein lon-1;SCP domain-containing protein)
- ltd-1 (Lim and transglutaminase domain protein ltd-1)
- magi-1 (Guanylate kinase;Membrane-associated guanylate kinase, WW and PDZ domain-containing protein 2;PDZ domain-containing protein)
- magu-1 (MAGUK family)
- magu-2 (MAGUK p55 subfamily member 5)
- magu-3 (Guanylate kinase-like domain-containing protein)
- mel-11 (cGMP-dependent protein kinase interacting domain-containing protein)
- mua-3 (Transmembrane cell adhesion receptor mua-3)
- mua-6 (Intermediate filament protein ifa-2)
- mup-4 (Transmembrane matrix receptor MUP-4)
- nfm-1 (FERM domain-containing protein)
- nlr-1 (Neurexin like receptor 1)
- nmy-1 (Myosin-11)
- noca-1 (Non-centrosomal microtubule array protein 1)
- pak-1 (Serine/threonine-protein kinase pak-1)
- par-3 (PDZ domain-containing protein;Partitioning defective protein 3)
- par-6 (Partitioning defective protein 6)
- pat-12 (Protein pat-12)
- pat-3 (Integrin beta pat-3)
- pat-6 (Paralyzed arrest at two-fold protein 6)
- picc-1 (PAC-1 interacting and coiled-coil domain-containing protein 1)
- pin-2 (LIM domain-containing protein pin-2)
- pix-1 (SH3 domain-containing protein)
- ptc-3 (Protein patched homolog 3)
- ptp-3 (Tyrosine-protein phosphatase Lar-like;protein-tyrosine-phosphatase)
- sorb-1 (SH3 domain-containing protein;Sorbin and SH3 domain-containing protein 1 homolog)
- spv-1 (F-BAR domain-containing protein;Spermathecal Physiology Variant)
- srgp-1 (Rho-GAP domain-containing protein)
- sta-2 (Signal transducer and activator of transcription b)
- syg-1 (Ig-like domain-containing protein;Synaptogenesis protein syg-1)
- syg-2 (Nephrin;Synaptogenesis protein syg-2)
- tbg-1 (Tubulin gamma chain)
- tns-1 (Tensin homolog)
- unc-1 (Band 7 domain-containing protein;Protein unc-1)
- unc-112 (Protein unc-112)
- unc-7 (Innexin;Innexin unc-7)
- unc-9 (Innexin;Innexin unc-9)
- vab-19 (ANK_REP_REGION domain-containing protein)
- vha-17 (V-type proton ATPase subunit e)
- wrm-1 (Armadillo repeat-containing protein wrm-1)
- Y38H6C.20 (Protein kinase domain-containing protein)
- yap-1 (Yes-associated protein homolog 1)
- ZK1321.4 (PDZ domain-containing protein)
- zoo-1
- zyx-1 (Zyxin)

GO term: anchoring junction
A cell junction that mechanically attaches a cell (and its cytoskeleton) to neighboring cells or to the extracellular matrix.
Identifier: GO:0070161
Synonyms: anchoring cell junction
Parent terms: is a cell junction
Child terms with annotated genes: cell-cell junction (108); cell-substrate junction (30)
